Rest (RE1-silencing transcription factor) (part 4 of 4)
Mus musculus, UniBind robust binding sites

Method: ChIP-seq peaks with a well-placed motif match, within 1000 bases of a transcription start site; from most of the collection's experiments

Genes with a site, most supported first, continued:
Gng12 ENSMUSG00000053442 Gadd45a ENSMUSG00000104931 Kdm3a Atoh8 Tmem150a Vamp8 Suclg1 Mrpl19 Dok1 Gm44287 Mthfd2 Exoc6b Rab11fip5 Tia1 Anxa4 Arhgap25 Gm44198 Aplf E230015B07Rik H1f10 Gm5577 ENSMUSG00000106591 Rpn1
Mcm2 Gm44207 Xpc Lsm3 Gm45217 Gm20696 Eif4e3 Crbn Setmar ENSMUSG00000108204 Zfp239 Ankrd26 Slc2a3 Grcc10 Rnu7 Lrrc23 Iffo1 Mrpl51 Ncapd2 Ccnd2 Parp11 Ybx3 Cdkn1b Ddx47 Atf7ip
Gm44140 ENSMUSG00000107734 Gm30332 Etfrf1 Dnai7 Stk38l Gm20553 Zfp580 U2af2 Gm45133 Zfp773 Bbc3 Gm45508 Strn4 Fkrp ENSMUSG00000108671 Mypop Sympk Foxa3 Dmwd Qpctl Snrpd2 Ppp1r13l Trappc6a Bloc1s3
Ppp1r37 Relb Clptm1 Tomm40 Lncob1 Gm16174 Cadm4 Pinlyp Phldb3 Lipe 4732471J01Rik Egln2 Ltbp4 Map3k10 Zfp780b Zfp36 Gm44710 Gm44702 Psmd8 Spint2 Zfp940 Gm26554 Zfp383 Zfp260 E130208F15Rik
Tyrobp Prodh2 Cox6b1 Haus5 Gm21982 Gm17077 ENSMUSG00000097750 Gpi1 Pepd Gm45091 ENSMUSG00000108332 AI987944 Gm17102 2610021A01Rik Rras Fcgrt Kash5 Nucb1 Dbp Sphk2 Rpl18 Kdelr1 Tmem143 Syngr4 Odad1
Gm45442 Gm5331 Uevld ENSMUSG00000109453 Arrdc4 1700011C11Rik Mctp2 Gm44730 Isg20 Idh2 Unc45a Furin Blm A530021J07Rik Mesd Gm49493 Fzd4 Rab30 ENSMUSG00000074024 Prcp Gm15413 Usp35 Kctd21 Alg8 Ndufc2
Rsf1 Aamdc ENSMUSG00000097749 Art2b Inppl1 Rrm1 Trim3 Eif3f Akip1 Dennd5a Sbf2 Eif4g2 Gm45355 Pik3c2a ENSMUSG00000108461 Vps35l ENSMUSG00000108979 Uqcrc2 Gm45112 Ndufab1 Kdm8 Lat Rabep2 Gm25579 Sgf29
2510046G10Rik Ppp4c Gm57854 Itgal Zfp747l1 Zfp688 Srcap 1700008J07Rik Phkg2 Gm28198 Zfp629 Prss36 Fus Tacc2 Gm10584 Oat Echs1 Or13a19 Sirt3 Psmd13 Pgghg Lrrc56 Mrpl23 Tssc4 ENSMUSG00000099240
Tnfrsf22 Osbpl5 Mrgpre Nadsyn1 Pnpla6 Xab2 Pet100 Evi5l Snapc2 Ctxn1 9530052E02Rik Mcph1 ENSMUSG00000090334 Atp7b Alg11 Thsd1 Gm45453 Polb Golga7 Gm45412 Wrn Prag1 Zdhhc2 Triml2 Sorbs2
Acsl1 Stox2 Ing2 ENSMUSG00000074357 Neil3 Spcs3 Hmgb2 Msmo1 Csgalnact1 Borcs8 Rfxank ENSMUSG00000079033 ENSMUSG00000087408 Kxd1 Ssbp4 Gm45546 Mpv17l2 Ifi30 ENSMUSG00000110575 Use1 Nr2f6 Abhd8 Jak3 B3gnt3 Fcho1
Tpm4 Calr3 1700030K09Rik F2rl3 Mcm5 Pou4f2 Smad1 Smarca5 Noazfp Pkn1 Brme1 Cc2d1a Yju2b Ier2 ENSMUSG00000118643 Gm6658 Rpgrip1l Fto Gnao1 Mt1 Ccdc102a Kifc3 Csnk2a2 Ciao2b Nol3
Exoc3l Zdhhc1 Atp6v0d1 ENSMUSG00000104168 Dpep2 Wwp2 Ist1 Hsbp1 Mbtps1 Taf1c Klhl36 Clmb Klhdc4 ENSMUSG00000097812 Acsf3 Gm39271 Mc1r Tubb3 Nup133 Gm45890 Mir1967 Ntpcr Nrp1 Mir1903 Zfp1006
Gm32856 Gm17535 Birc3 Cfap300 Arhgap42 Cwc15 Kdm4d Mre11a Ankrd49 Zfp26 Zfp426 Zfp266 Shfl Raver1 ENSMUSG00000086016 ENSMUSG00000111497 Ilf3 ENSMUSG00000110915 Yipf2 Timm29 Ldlr ENSMUSG00000097155 Dock6 Swsap1 Zfp653
Gm16845 Gm49318 Ecsit St3gal4 4930581F22Rik Srpra Foxred1 Ei24 Pknox2 Zfp202 Grik4 Arhgef12 Dpagt1 Rps25 Trappc4 Cenatac Pafah1b2 Sik3 Ttc12 Plet1 Sdhd Timm8b Arhgap20 Poglut3 Npat
Atm Hykk Ube2q2 Tspan3 Gm47175 Imp3 Snupn Sin3a Prmt2ip Scamp2 Islr2 ENSMUSG00000111180 ENSMUSG00000088743 Gm7653 ENSMUSG00000095738 Ice2 Anxa2 Ccnb2 Mns1 Tex9 Arpp19 Lrrc1 ENSMUSG00000099094 ENSMUSG00000065037 C920006O11Rik
Cdc50a 4930429F24Rik Irak1bp1 Phip Ttk Bckdhb Gm36278 Ibtk ENSMUSG00000103715 Tbx18 Gm10634 Mthfsl Mthfs ENSMUSG00000056418 Pxylp1 Ppp2r3a Amotl2 Cdv3 Nphp3 Gm33054 ENSMUSG00000099373 Poc1a Rrp9 Rad54l2 Dcaf1
Rbm15b 6430571L13Rik ENSMUSG00000102300 Hyal2 Sema3f Rnf123 Klhdc8b Ccdc71 Shisa5 Tgfbr2 Itga9 Sec22c Ano10 Ccr9 Fyco1 2010315B03Rik Ppp2r3d Flicr Ppp1r3f Tfe3 Pqbp1 Timm17b Tbc1d25 Atp6ap2 Gpr34
Chst7 Cdk16 Usp11 Slc6a14 Slc25a5 Zbtb33 Thoc2 Elf4 Aifm1 Ints6l Htatsf1 Rbmx Atp11c F8a Slc6a8 Mecp2 Gdi1 ENSMUSG00000015290 Slc10a3 Gab3 Prrg1 Gm14740 Gk Eif2s3x Msn
Med12 Atp7a Pgk1 Diaph2 Cenpi Timm8a1 Prps1 Phf8 Ribc1 Smc1a Sat1 Sms Eif1ax Phka2 Nhs Rbbp7 Piga Fancb Mospd2 Gemin8 Gm15239 Oprk1 A830018L16Rik Sulf1 ENSMUSG00000069620
Kcnb2 Rpl7 Gm28095 Mcm3 Paqr8 6720483E21Rik Tmem14a Spata31e2 Prim2 1700001G17Rik Rab23 ENSMUSG00000101223 Gm38336 Gm37146 Neurl3 Gm37062 Gm16152 ENSMUSG00000103531 Il1rl2 Mrps9 ENSMUSG00000100701 Gm28527 9330175M20Rik Myo1b Inpp1
Osgepl1 Gm37863 Ccdc150 Pgap1 Satb2 ENSMUSG00000087022 Ndufb3 Hycc2 Tmem237 ENSMUSG00000097573 Mpp4 Fzd7 ENSMUSG00000102549 9530026F06Rik Nrp2 ENSMUSG00000098850 Fastkd2 Mdh1b ENSMUSG00000102140 Cryga ENSMUSG00000094655 ENSMUSG00000093956 Xrcc5 Tns1 Rufy4
Cxcr1 Ttll4 Cyp27a1 Cdk5r2 Cryba2 ENSMUSG00000099204 Tuba4a A630095N17Rik Gm47969 Pid1 A630001G21Rik Spata3 2810459M11Rik Psmd1 B3gnt7 Gm28626 Nmur1 Neu2 Atg16l1 Gm19582 Ugt1a10 1700067G17Rik Gbx2 Drc11 4930434B07Rik
Or9s23 Farp2 Gm15699 Tnfrsf11a Gm37779 Vps4b Serpinb5 Gm5702 Nifk Tfcp2l1 Htr5b Ddx18 Nckap5 Gm37625 Dars1 Cxcr4 Gm36951 Cd55 ENSMUSG00000085526 Pfkfb2 Gm29427 Rab7b Cdk18 Gm29629 Klhdc8a
Tmcc2 Gm15849 Mdm4 Gm29257 Pik3c2b ENSMUSG00000096712 Syt2 Gm26783 Nav1 ENSMUSG00000054412 ENSMUSG00000103594 ENSMUSG00000104509 ENSMUSG00000097113 Rgs18 Ptgs2os2 Ivns1abp ENSMUSG00000100954 Niban1 Npl Rgs16 Ier5 Lhx4 Axdnd1 Cryzl2 Cop1
Gm37638 Gorab Xcl1 Gm37469 Pbx1 Gm6345 Fcgr2b Dedd F11r Gm9765 Cd84 Pex19 Igsf8 Igsf9 Dusp23 ENSMUSG00000103338 Cadm3 Ifi204 Ifi211 Zbtb18 ENSMUSG00000102432 Sccpdh Cdc42bpa Gm18036 Lefty1
Gm37431 Hlx ENSMUSG00000077571 Mir664 Tgfb2 Gm29491 Prox1 Prox1os Rps6kc1 Batf3 Traf5 Gm26879 ENSMUSG00000100872 Traf3ip3 Cd34 Gm37334 ENSMUSG00000099208 Plekhg1 ENSMUSG00000089392 Esr1 Ipcef1 Katna1 Ust Stxbp5 Gm48697
Phactr2 Fuca2 Hivep2 Gm7198 Abracl Il20ra Gm48189 Gm33728 H60b Stx7 Moxd1 Ccn2 Enpp3 Med23 Themis Echdc1 ENSMUSG00000110830 Trmt11 Tpd52l1 ENSMUSG00000112521 Gm26564 ENSMUSG00000046463 Tube1 Fam229b Ccn6
Slc16a10 1700016J18Rik ENSMUSG00000085666 ENSMUSG00000111377 Qrsl1 Rtn4ip1 Sh3rf3 ENSMUSG00000055958 Septin10 Sowahc P4ha1 Cdh23 Slc29a3 Tbata Tspan15 Srgn Gm26479 Rufy2 Mypn Ctnna3 Gm31763 Ank3 Gnaz Rab36 Adora2a
Ggt5 ENSMUSG00000055872 Derl3 Mmp11 Col6a2 Slx9 Itgb2 Cfap410 Icosl Mir6410 ENSMUSG00000055704 Gm30400 Plpp2 Fgf22 Prss57 Palm ENSMUSG00000095615 Midn Uqcr11 Tcf3 Tmprss9 Creb3l3 ENSMUSG00000053603 Atcay Zfr2
Tjp3 Gm16104 Tle2 Gm15917 Ankrd24 Gm10778 Gm18556 BC024063 Gm4924 Chst11 Slc41a2 Appl2 Nuak1 Gm47962 ENSMUSG00000112326 Gm15990 Syn3 Washc3 Gm8435 Cfap54 Gm16155 Tmcc3 ENSMUSG00000089146 Dusp6 Gm23105
Syt1 Csrp2 Gm28592 Glipr1 Gm48903 Cpm Gm47899 ENSMUSG00000112716 Gm15910 Dtx3 F420014N23Rik ENSMUSG00000098057 Gm47200 Hsd17b6 Naca Timeless Cnpy2 Gm18755 ENSMUSG00000081208 Gm12735 Sec14l2 Osm Thoc5 Nefh Gm22471
Gck Gm24313 ENSMUSG00000065686 Gm11998 ENSMUSG00000073145 Sec61g Gm37439 Slc1a4 Ehbp1 Tmem17 Zrsr1 Bcl11a Rps27a Clhc1 Eml6 Stc2 Il9r Sh3pxd2b Efcab9 Ranbp17 Nudcd2 Hmmr Adam19 Gm12175 Irgm1
Or2v1 ENSMUSG00000082116 Gfpt2 Zfp879 Zfp454 Zfp2 Col23a1 Nhp2 ENSMUSG00000086395 Septin8 Kif3a A430108G06Rik Il4 Slc22a21 Pdlim4 Anxa6 Mrpl22 Igtp Zfp692 H2bc27 Trim17 H2ac25 H2bc26 ENSMUSG00000106175 Wnt3a
Wnt9a Or2aa1 ENSMUSG00000085551 Rasd1 Mir6921 Rps13-ps5 Grap Sack1g Zfp287 ENSMUSG00000086674 Arhgap44 Gm12305 Pik3r6 Ctc1 Snord118 Gm12306 Cntrob Trappc1 Kcnab3 Trp53 Sox15 Tmem95 Kctd11 Mir6924 Gabarap
Acadvl Psmb6 4930544D05Rik Scimp Xaf1 Spns3 Mettl16 Sgsm2 Ovca2 Serpinf1 Prpf8 ENSMUSG00000085088 Vps53 Gosr1 Supt6 Sdf2 Lyrm9 Lgals9 ENSMUSG00000070354 Evi2a Mir193a Utp6 C030013C21Rik Gm17268 Ccl7
Rad51d Slfn9 Slfn10 Slfn3 Rasl10b Lhx1 Vmp1 Ptrh2 Dhx40 Smg8 Trim37 Gm11491 ENSMUSG00000099291 ENSMUSG00000104856 Rnf43 ENSMUSG00000084796 Tspoap1 Srsf1 Gm11508 Mmd Spag9 Spata20 Samd14 Dlx4 Fam117a
Gm11521 Spop Phb1 Abi3 Calcoco2 Mir196a-1 Prr15l Scrn2 Tbx21 ENSMUSG00000085586 ENSMUSG00000093004 Mllt6 Cwc25 B230217C12Rik Stac2 Erbb2 Grb7 Ccr7 Krt222 Gm11940 Krtap4-7 Hap1 ENSMUSG00000091478 Klhl10 Klhl11
Atp6v0a1 Psmc3ip Vat1 Rpl27-ps2 Fzd2 Meioc 2410004I01Rik ENSMUSG00000085733 Plekhm1 Gm11660 Itgb3 LOC115487808 Marchf10 Cyb561 Gm9910 Ace Gh Milr1 Cacng5 Apoh Arsg Slc16a6 Fam20a Abca8b Kcnj2
Sstr2 Cdc42ep4 1700092K14Rik Ttyh2 ENSMUSG00000085072 Myo15b Unc13d Cdk3 Sphk1 Sphkos Ube2o Rhbdf2 Mgat5b Tmc8 Card14 Gm47846 Slc38a10 ENSMUSG00000085636 ENSMUSG00000104657 Mir6935 Gm11771 Cd7 Wdr45b Fn3k Tbcd
Gm48122 Cenpo Ptrhd1 Sdc1 ENSMUSG00000096940 Matn3 Cyria Gm36495 Asap2 Gm22766 Gm19196 Mboat2 2900060N12Rik Crppa ENSMUSG00000091007 Gm47020 Scfd1 Nubpl Sec23a Gemin2 Gm22973 Pole2 Gm47545 Nemf F730035M05Rik
Gpr135 ENSMUSG00000113779 Gm26709 Mnat1 Gm8075 Rhoj Esr2 ENSMUSG00000073000 Pigh Rad51b Dpf3 Vrtn Isca2 Npc2 Pgf Tmed10 Gm47819 Batf Tgfb3 Gm48008 Ngb Nrxn3 4930559C10Rik Kcnk10 ENSMUSG00000093419
Foxn3 Gm19951 Gm10432 Gm53034 Gm36756 Fbln5 Atxn3 Lgmn Prima1 Ifi27 Gm47648 Gm17031 Gm16084 4930465M20Rik Cyp46a1 Evl Gm16596 Gm34667 Gm34785 Zfp839 Traf3 Exoc3l4 Gm40578 Gm15996 A730018C14Rik
Nudt14 ENSMUSG00000097476 ENSMUSG00000102888 Ighv1-47 ENSMUSG00000106325 ENSMUSG00000106420 Zfp386 Itgb8 2810429I04Rik Net1 Klf6 Adarb2 Gm28155 ENSMUSG00000088609 Heatr1 Ero1b Gm18262 Yae1d1 Gm48778 Trgv4 Trgc1 Trgv3 Trgc2 Trgj4 Trgc4
Zscan12 H3c10 Prss16 Vmn1r195 C230035I16Rik ENSMUSG00000113440 H3c8 H3c4 H2bc6 ENSMUSG00000080741 Hfe H2bc3 H2ac5-ps ENSMUSG00000106595 H4c1 H3c1 ENSMUSG00000092093 Uqcrfs1 Serpinb6b 1110046J04Rik Gm47076 Slc22a23 Eci2 ENSMUSG00000100760 Gm29458
Gm47754 ENSMUSG00000114732 Dsp ENSMUSG00000103789 Gm47061 Gm26877 ENSMUSG00000100071 Hivep1 Gm33489 ENSMUSG00000113492 5033430I15Rik Atxn1 Nhlrc1 4930471G24Rik A330048O09Rik Gm37238 Rpl17-ps6 Card19 Susd3 Gm25394 Fbxw17 S1pr3 Sema4d Msx2 Gm48548
Gm48623 Sncb Prr7 ENSMUSG00000097399 Qng1 Gm47918 Dapk1 Ctla2a Gm49391 Gm49393 Gm3325 Gm49359 Zfp934 Gm5141 Gm47585 Ercc6l2 Gm7712 Gm47250 Gm10775 Uqcrb Ramacl Zfp712 ENSMUSG00000114516 Gm28557 Zfp759
Zfp456 Gm28041 Zfp459 Zfp273 Gm48817 Ube2ql1 Gm47836 Gm47902 Nkd2 ENSMUSG00000090004 Zfp72 Gm46430 Cast Arsk Skic3 Mctp1 Arb2a Adgrv1 ENSMUSG00000089972 Ankrd34b A630019I02Rik Lhfpl2 Gm48287 Otp Snora47
Aggf1 F2rl1 Gcnt4 ENSMUSG00000097932 ENSMUSG00000092116 Gm18134 ENSMUSG00000114282 Map1b Gm26559 Rad17 ENSMUSG00000052293 ENSMUSG00000078941 Cenph Trappc13 Trim23 Shld3 Rgs7bp Gm48876 Gm47850 Plpp1 Mocs2 Hcn1 4833420G17Rik Nim1k Tcstv4
Gm2897 Flnb Cfap20dc 4930455B14Rik Gm48857 Ube2e1 Gm21738 Nid2 Nudt13 ENSMUSG00000114937 Lrmda Gm26660 ENSMUSG00000098609 Hesx1 Arhgef3 Gm49616 Dcp1a Stimate ENSMUSG00000115311 1700024G13Rik Zfp488 Gm49024 Prxl2a Ptger2 Gm49364
Styx Samd4 ENSMUSG00000115410 Dlgap5 ENSMUSG00000021846 Mettl17 Ndrg2 Or4e2 Trav13n-4 Trdj1 Mir686 Acin1 1700123O20Rik Slc7a8 Pabpn1 Jph4 Gm23596 Pck2 Emc9 Ripk3 Pspc1 Ift88 Eef1akmt1 1700039M10Rik Amer2
ENSMUSG00000101797 Tnfrsf19 ENSMUSG00000115627 Trim13 Gm37820 Gm47074 ENSMUSG00000087652 Hmbox1 Ints9 Clu Ephx2 Stc1 ENSMUSG00000114833 Slc39a14 Bmp1 Dok2 Gm49295 Tnfsf11 Akap11 Pcdh8 Diaph3 ENSMUSG00000088971 Gpc5 Prkaa1 Lifr
Spef2 Gm17756 ENSMUSG00000115266 ENSMUSG00000115355 Myo10 Fbxo43 Spag1 Gm34150 Ywhaz Gm16137 Gm28221 ENSMUSG00000115009 Oxr1 Angpt1 ENSMUSG00000097805 Gm9920 Zhx2 Fbxo32 Gm15943 Trib1 Lratd2 Tmem71 Sla Ndrg1 ENSMUSG00000091412
ENSMUSG00000116289 Slc45a4 ENSMUSG00000101132 Gm37042 9030619P08Rik Gsdmd Parp10 Slc39a4 C030006K11Rik Gm22107 Pvalb Ncf4 Sstr3 Rac2 ENSMUSG00000116260 Lgals1 Gm10863 Dnal4 Syngr1 ENSMUSG00000115962 8430426J06Rik Wbp2nl Nfam1 Arfgap3 Samm50
Parvg Ribc2 Smc1b Lncppara Ttc38 Gtse1 Cerk ENSMUSG00000086424 ENSMUSG00000093831 Mov10l1 Hdac10 Ppp6r2 Adm2 C230037L18Rik 4833422M21Rik Gm38144 Slc38a4 Pced1b 4930578M01Rik Dnajc22 Kcnh3 Tmbim6 Bcdin3d Tmdd1 Acvrl1
ENSMUSG00000106412 Krt8 Gm36026 Csad Pfdn5 Gm24128 Map3k12 Gm4544 Hoxc13 Hoxc10 D930007P13Rik Gtsf1 Pde1b Slx4 Hmox2 ENSMUSG00000087168 Abat Emp2 Tvp23a Rrn3 Ccdc116 Ydjc ENSMUSG00000116777 Prodh Ap2m1
Camk2n2 Ephb3 Ehhadh Gm49607 St6gal1 BC106179 Opa1 4632428C04Rik Gp5 Gm49757 Gm49756 Gm46560 Tnk2 Slc12a8 Slc49a4 Hspbap1 Parp14 Iqcb1 Fbxo40 Cox17 ENSMUSG00000095464 Timmdc1 B4galt4 Gm49734 Zdhhc23
Sidt1 Atg3 Slc35a5 Cd96 ENSMUSG00000022639 Rpl24 Gm28037 Tmem45a Gm15839 ENSMUSG00000097896 Cldnd1 Arl6 4930547E14Rik Arl13b Cadm2 Rbm11 Hspa13 Gm49604 Gm41480 Gm49228 Ltn1 Gm49714 Gm49727 Gm49613 Olig1
Gm49961 Cbr1 ENSMUSG00000097768 ENSMUSG00000089814 Bace2 Mx2 Ripk4 C2cd2 ENSMUSG00000116838 Rnaset2b Gm49721 ENSMUSG00000023809 Rsph3a Gm1604a 6530411M01Rik Agpat4 Slc22a3 Airn Igf2r ENSMUSG00000089525 Pnldc1 Tcte2 Gm49936 ENSMUSG00000092577 Gm5091
Rgmb Gm5165 Riok2 Gm53028 Lix1 Zfp53 Gm50433 Zfp52 9330136K24Rik Zfp948 Zfp983 ENSMUSG00000117070 Zfp229 Zfp820 Zfp944 Zfp758 Gm53023 Prss41 Prss30 Prss22 Hs3st6 Meiob Baiap3 Rhot2 Gm16278
Capn15 1700022N22Rik Axin1 Neurl1b Grm4 Pacsin1 Snrpc Gm49802 Fance ENSMUSG00000067575 Fgd2 ENSMUSG00000117575 Abcg1 Ubash3a ENSMUSG00000118157 Gm50051 Myo1f Tapbp Pfdn6 Wdr46 ENSMUSG00000092512 AA388235 H2-Oa ENSMUSG00000083522 Pbx2
Zbtb12 Msh5 Clic1 Ddah2 Ltb ENSMUSG00000093921 Ier3 ENSMUSG00000087443 ENSMUSG00000098716 2310061I04Rik Gm16279 ENSMUSG00000092368 ENSMUSG00000092366 Ppp1r11 Polr1has Polr1h 9130008F23Rik Pla2g7 Runx2 ENSMUSG00000073394 F630040K05Rik Vegfa Tjap1 Dlk2 Cul7
Ppp2r5d Ptcra Bicral Frs3 Frs3os Treml6 Lrfn2 Kif6 Rftn1 Pot1b Fsd1 Stap2 Plin3 Catsperd Ndufa11 Vmac Crb3 Vav1 Gm9300 Man2a1 Washc1 Arhgap28 ENSMUSG00000117053 ENSMUSG00000089105 Spdya
Memo1 Ltbp1 Gm26124 Fez2 Vit Cebpz Ndufaf7 Prkd3 Gemin6 Gm10190 Pkdcc Haao Plekhh2 Gm9400 Prkce Rhoq Gm50040 Fbxo11 Gm4832 Map3k8 4833419F23Rik Gm50096 Gm50065 Gm18763 Rock1
Gm49968 Lama3 Psma8 Gm50082 Dsg2 Ino80c Mir187 Pkd2l2 Gfra3 Cdc25c ENSMUSG00000097755 ENSMUSG00000100320 ENSMUSG00000118358 Hbegf ENSMUSG00000065145 Gm37753 Pcdha6 Pcdhac1 Pcdhb8 Pcdhb10 Pcdhb12 Pcdhga2 Pcdhgb1 Pcdhga7 Pcdhga9
Pcdhgb6 Pcdhga12 Pcdh1 Gm23205 Stk32a Gm26262 Ap3s1 Atg12 Sema6a ENSMUSG00000086600 Hsd17b4 Lox Gm41724 Sncaip C330018D20Rik Iigp1 Smim3 Tcof1 Hmgxb3 Arhgef37 ENSMUSG00000097324 ENSMUSG00000117712 Gm50119 Mc5r 4930546C10Rik
ENSMUSG00000117889 Rab27b Mbd1 Acaa2 ENSMUSG00000088689 Gm23119 Slc14a2 ENSMUSG00000117669 Pard6g Rbfa Galr1 Zfp516 Gm50413 Cyb5a Rttn Mir6359 Tmx3 Tcirg1 Aldh3b2 Coro1b Ptprcap Gm50230 ENSMUSG00000093346 ENSMUSG00000117718 LOC132660285
Sf3b2 Gm50203 Eif1ad Banf1 Drap1 AI837181 ENSMUSG00000117966 ENSMUSG00000043488 Neat1 ENSMUSG00000098974 ENSMUSG00000098986 Tm7sf2 Vps51 Arl2 Gpha2 Ccdc88b Zfta Mir6991 Plaat3 Bscl2 Gng3 Ubxn1 Mta2 Incenp ENSMUSG00000118100
Gm50324 Lrrc10b Sdhaf2 Cpsf7 ENSMUSG00000099757 Mrpl16 Gm47242 ENSMUSG00000090147 Gna14 2410080I02Rik Dmrt3 Slc1a1 ENSMUSG00000100075 Ifit2 Pank1 Htr7 Ppp1r3c A330032B11Rik Hhex Gm38345 Ffar4 Noc3l Tbc1d12 Gm27042 ENSMUSG00000097740
Blnk Tll2 Rrp12 Loxl4 ENSMUSG00000092250 ENSMUSG00000118236 Gm50334 Gm6807 Kcnip2 Actr1a As3mt Ina Calhm2 Calhm1 Neurl1a Cfap43 Xpnpep1 4833407H14Rik Acsl5 Zdhhc6 Vti1a Atrnl1 ENSMUSG00000110210 Zfp950 Rpp38
Meig1 Mcm10 Prkcq Il15ra Vim Stam Stamos Nebl Skida1 Bmi1 Armc3 Gm13344 Etl4 Myo3a Spopl Psd4 Entpd8 Bmyc Lcn9 Snapc4 Egfl7 Gm20532 Dbh Brd3os Rxra
ENSMUSG00000063611 ENSMUSG00000078061 ENSMUSG00000048316 Pkn3 ENSMUSG00000098794 Ier5l Prrx2 Ncs1 Gm13426 Gm37169 St6galnac6 ENSMUSG00000085742 Cutal Traf1 ENSMUSG00000081841 Dab2ip Lhx2 ENSMUSG00000083722 Gm25338 Rnd3 Rprm ENSMUSG00000084938 4930555B11Rik Gpd2 ENSMUSG00000054181
Acvr1c Gm13550 Pkp4 Ccdc148 Baz2b ENSMUSG00000086603 Rbms1 Ifih1 Csrnp3 ENSMUSG00000081973 Stk39 Klhl23 Cybrd1 Dlx2 ENSMUSG00000084794 Gm13746 Gm26408 Scrn3 Cirsr Chrna1os Atf2 Osbpl6 Ccdc141 ENSMUSG00000089462 Neurod1
Nup35 Calcrl Timm10 Or4c10 Ptprj Pacsin3 ENSMUSG00000087018 Tspan18 Accs Caprin1 Lmo2 Prrg4 Gm13890 Mettl15 Gm20638 Lgr4 Fibin Nop10 Ryr3 Fmn1 ENSMUSG00000085448 ENSMUSG00000099470 Spred1 Gpr176 Nusap1
Oip5 Itpka Gm25857 Rpap1 Tyro3 Capn3 Zfp106 Snord3b-ps2 Epb42 Trp53bp1 Frmd5 Slc30a4 Bloc1s6 Bloc1s6os Sqor Slc24a5 Astl Gpat2 Kcnip3 Ckap2l Gm14023 Sirpa Gm24451 Dnaaf9 Rnf24
Smox Prnp Prn Rassf2 Pcna ENSMUSG00000087377 Gpcpd1 Jag1 Zfp133-ps Polr3f Dzank1 Insm1 A530006G24Rik Cstdc2 3300002I08Rik Cst7 H13 Mcts2 Cox4i2 Foxs1 Ttll9 Dsn1 Mtcl2 Samhd1 Manbal
Dhx35 ENSMUSG00000077188 Chd6 Gm45447 Gm11449 Ptprt 9430021M05Rik Zswim1 Mmp9 Zfp334 Slc2a10 Stau1 Gm14321 Gm52960 Nfatc2 Sall4 Bmp7 Zbp1 Nelfcd Gm14393 ENSMUSG00000078872 Gm14403 Gata5 Gid8 Kcnq2
Srms Gmeb2 Gm52976 Mir7006 Zc2hc1a ENSMUSG00000103011 ENSMUSG00000088229 C030034L19Rik ENSMUSG00000088004 Lrrcc1 Ca13 Ca2 Mir124-2hg Ect2 1700125G22Rik Ghsr Gpr160 Zmat3 ENSMUSG00000106584 Zfp267 Bbs7 Trpc3 Fat4 ENSMUSG00000086181 ENSMUSG00000103745
Frem2 Gm42511 ENSMUSG00000036381 P2ry1 B430305J03Rik Gm26850 Kcnab1 Lekr1 Lxn Gm25919 4930402C01Rik Ift80 Smc4 Gm18428 Map9 Trim2 Cd1d1 Gm24472 Pear1 Prcc Mettl25b Isg20l2 Nes Mir3093 ENSMUSG00000096792
Syt11 Fdps ENSMUSG00000105204 Thbs3 Muc1 Adam15 Pbxip1 Pmvk Jtb Creb3l4 S100a4 S100a11 S100a10 Tdrkh ENSMUSG00000097515 Gm42463 ENSMUSG00000084058 Pogz Psmb4 Rfx5 Tnfaip8l2 Golph3l Gm42671 Ensa Mrps21
C920021L13Rik Sv2a H3c13 ENSMUSG00000064796 Terc Gm43534 ENSMUSG00000094812 Txnip Lix1l Acp6 Bcl9 Hmgcs2 Zfp697 Man1a2 Ptgfrn Mab21l3 Gm43245 Tspan2 Tspan2os Syt6 Gm42702 Tafa3 Ppm1j Cttnbp2nl Rap1a
Cd53 ENSMUSG00000050179 ENSMUSG00000089664 Gstm1 Gstm4 Sort1 Psrc1 Gm12522 Cfap276 Elapor1 Slc25a24 Gm19391 Vav3 S1pr1 Gm9889 Dbt Snx7 Tlcd4 Gm42593 Arln 4933405D12Rik Sec24d Mettl14 Tifa Pitx2
Elovl6 Casp6 Gm43210 Cyp2u1 ENSMUSG00000097761 Sgms2 Dkk2 Aimp1 Tbck Bdh2 Gm40155 Unc5c ENSMUSG00000089737 Gbp2 Ddah1 ENSMUSG00000105407 Gipc2 ENSMUSG00000097293 St6galnac5 St6galnac3 Msh4 Acadm Lhx8 Ptger3 Wls
Fam110b ENSMUSG00000085558 Rbm12b2 Decr1 Ripk2 Parail Fut9 ENSMUSG00000081592 Lyrm2 Pm20d2 Aco1 Rigi Ubap1 Stoml2 ENSMUSG00000096974 Rusc2 ENSMUSG00000087142 Zbtb5 1700055D18Rik Trmt10b ENSMUSG00000093185 Gm829 ENSMUSG00000085876 Nr4a3 Mexis
Tal2 ENSMUSG00000099002 Gm25053 D630039A03Rik Ptgr1 Rnf183 ENSMUSG00000086139 Col27a1 ENSMUSG00000094498 Gm13283 Cdkn2a Cyp2j9 ENSMUSG00000085710 0610025J13Rik Ror1 Pde4b Sgip1 Plpp3 Lrrc42 Ift25 Yipf1 Lrp8 Lrp8os3 Czib Gm23354
Coa7 Gpx7 Zfyve9 9630013D21Rik Dmrta2 ENSMUSG00000085256 Bend5 Cmpk1 Gm29434 Tmem275 Dmbx1 Gm12951 Hpdl Ptch2 Btbd19 Plk3 Kif2c ENSMUSG00000096280 Gm12828 Slc6a9 Artn Kdm4a Ptprf Ebna1bp2 Cfap57
Gm12868 Tmem269 Cited4 Smap2 Bmp8a Macf1 ENSMUSG00000087307 Akirin1 Pou3f1 ENSMUSG00000098760 Cdca8 Airim 5730409E04Rik Gjb5 ENSMUSG00000087510 Zscan20 1700086P04Rik Bsdc1 1700003M07Rik Laptm5 Gm37711 Trnau1ap Rpa2 Tent5b Mir7227
Pafah2 Ldlrap1 ENSMUSG00000086884 Nipal3 ENSMUSG00000066178 ENSMUSG00000085833 ENSMUSG00000101493 Hspg2 ENSMUSG00000078519 Gm16287 Tas1r2 Klhdc7a Mir2139 ENSMUSG00000086159 ENSMUSG00000097620 ENSMUSG00000085395 Tmem82 Rsc1a1 Kazn Pramel12 ENSMUSG00000082195 Mfn2 ENSMUSG00000078494 Disp3 Ciroz
Tnfrsf9 Gm23405 Plekhg5 BC039966 Trp73 Ttc34 Mmel1 Prxl2b Tmem52 Gm25982 Gm37090 ENSMUSG00000092698 Fzd1 Cfap69 Gm23993 Abcb1b Gm5106 Sema3d ENSMUSG00000104577 Sema3e A930003O13Rik Gm43058 ENSMUSG00000088170 ENSMUSG00000105987 Smarcd3
Prkag2os1 Cnpy1 Slc35f6 Mir5625 Gm43808 Emilin1 Slc30a3 Dnajc5g Trim54 Pisd ENSMUSG00000081618 Nkx1-1 Mxd4os1 Gm42867 Dok7 Adra2c Acox3 Ppp2r2c Wfs1 Evc2 Gm40293 Gm40292 Gm7854 Gm43020 Gm42983
Gm42698 Kcnip4 Ppargc1a Gm43176 Smim20 Tlr6 Gm43769 ENSMUSG00000107125 Apbb2 Uchl1 Uchl1os ENSMUSG00000087250 Gm43415 Aasdh Igfbp7 Slc4a4 Adamts3 Odaph Naa11 ENSMUSG00000097516 Prdm8 Gm17092 ENSMUSG00000095133 Klhl8 Spp1
Gm42793 Gbp9 Gbp8 Gbp4 Gm43302 Gbp6 Hfm1 ENSMUSG00000072769 Tmem271rt A430073D23Rik Zfp932 ENSMUSG00000097863 Golga3 ENSMUSG00000086247 Srrd Hps4 Lhfpl7 Gm43353 Mir7229 Oasl1 Gm13822 ENSMUSG00000094377 ENSMUSG00000096243 Hspb8 Wsb2
Ksr2 Gm30657 Tbx3 Sds Gm15749 Oas2 Cux2 Camkk2 Gm43684 Tmem120b Il31 Rilpl1 Gm43034 Tctn2 Scarb1 Bri3bp Stx2 ENSMUSG00000060419 Mmp17 Zfp11 Sumf2 Tpst1 Sbds Mir3965 Mir7228
Tmem270 Cldn3 Wbscr25 Gm43372 Mlxipl Fzd9 Mir7033 ENSMUSG00000094372 Dtx2 Lrwd1 Alkbh4 Muc3a Gigyf1 Pcolce Lamtor4 Gper1 Ints1 Ap5z1 Radil Fbxl18 Gm43378 ENSMUSG00000104836 Gm7291 Kpna7 Rasl11a
Pdx1 ENSMUSG00000106899 Gm15409 ENSMUSG00000108207 Gm15406 ENSMUSG00000106674 N4bp2l1 Gm42642 Pdk4 1700019G24Rik Coxfa4 Phf14 Thsd7a Gpr85 1110019D14Rik Mdfic Gm42852 Ccdc136 ENSMUSG00000092956 1700012C14Rik Plxna4 Cnot4 Slc13a4 Mtpn Ift56
Tbxas1 Rab19 Wee2 Trbv12-1 Trbj1-5 Trbj1-6 Trbj1-7 Trbj2-1 Trbj2-2 Trbj2-3 Trbd2 Tcaf1 Zfp862-ps Gimap5 Gm7932 Malsu1 Fam221a Gm26289 Mir148a ENSMUSG00000108236 Hoxa3 Gm28308 Hoxa10 Lsm5 Fkbp9
Abcg2 Ndnf E230016M11Rik Il12rb2 Gm42889 ENSMUSG00000104819 Igkv12-67 Reep1 Gm29438 Vamp5 Capg Tcf7l1 Dnah6 Gcfc2 Eva1a Gm32591 Loxl3 Lbx2 Ino80b Rtkn ENSMUSG00000108780 Vax2 Vax2os ENSMUSG00000098848 Cyp26b1
Spr-ps1 Snrpg Cfap92 Gm44388 Slc41a3 Gm45218 ENSMUSG00000108574 Ccdc174 Gm44712 ENSMUSG00000097462 Slc25a26 Lrig1 Eogt Gm44065 Gm20705 ENSMUSG00000088699 Gpr27 ENSMUSG00000107558 Ssu2 Rad18 Lhfpl4 Il17rc Emc3 Fancd2 Efcab12
Washc2 9530062K07Rik Gm44154 Rassf4 Zfp248 Cacna1c Ninj2 Gm44124 Gm4651 Gm44148 Rimklb Nanog Clstn3 C1rl C1ra Eno2 Spsb2 P3h3 ENSMUSG00000065765 Acrbp 4930557K07Rik Ltbr Scnn1a Cd9 ENSMUSG00000101162
Kcna5 Rad51ap1 Ferry3 9330179D12Rik Tulp3 Gm26770 Stambp-ps1 Gm44420 Gabarapl1 ENSMUSG00000097675 Gm17089 4933406J09Rik Mansc1 Dusp16 Art4 Dera St8sia1 ENSMUSG00000107839 ENSMUSG00000087277 Gm44428 Tuba3b Gm44086 Ccdc91 ENSMUSG00000072660 Dennd5b
Myadm Ndufa3 Leng1 Gm15929 Rps9 Gm15494 Dnaaf3 Gm18973 Cox6b2 Ube2s Zfp524 Fiz1 Gm44973 Rasl2-9 Gm7587 Zim1 Zfp954 Zik1 Zscan18 ENSMUSG00000109594 Chmp2a Bsph2 Tmem160 Prkd2 Dact3
9330104G04Rik Pnma8b Ccdc61 Meiosin ENSMUSG00000089636 ENSMUSG00000097266 Fosb Gm44698 Polr1g Klc3 A930016O22Rik Mark4 Zfp296 Apoc1 Nectin2 Zfp180 ENSMUSG00000088354 Kcnn4 Smg9 Irgc Plaur Atp1a3 ENSMUSG00000108518 Ccdc97 Coq8b
Gm44641 Numbl Gm20479 Sertad3 Sertad1 Zfp60 Dll3 Fbxo27 Mrps12 Sars2 Dpf1 Zfp84 Zfp27 Mir7668 Gm26920 Zfp566 Cox7a1 Lsr Fam187b ENSMUSG00000104113 Pdcd2l ENSMUSG00000086184 Rhpn2 Tdrd12 Gm38285
Tshz3 Gm37452 Gm30684 Zfp977 Zfp175 Klk1 1700008O03Rik Syt3 Napsa Tbc1d17 Pnkp Irf3 Rps11 ENSMUSG00000076036 Rasip1 Grwd1 ENSMUSG00000110020 Abcc6 Gm44969 E2f8 Gm2788 Gm45282 Htatip2 Cyfip1 Gm17907
Gabra5 Mkrn3 BC046251 Aldh1a3 Adamts17 ENSMUSG00000109329 Synm Gm45102 4833412C05Rik Fam169b ENSMUSG00000086628 Gm44734 Slco3a1 Acan Gm26633 Anpep Zfp710 Gm44949 Gm45206 Gm15544 Gm44967 Platr32 Pde8a Gm45014 Hdgfl3
Cemip Ctxnd1 Gm19203 Ctsc Sytl2 Tmem126a Gm44907 Gab2 Myo7a Gm44980 Lrrc32 ENSMUSG00000055446 Emsy Gm15635 Xrra1 Spcs2 ENSMUSG00000109002 Pold3 P2ry2 Atg16l2 ENSMUSG00000073985 Anapc15 Lamtor1 Tomt Il18bp
Trim68 ENSMUSG00000052749 Or56b2 Arfip2 ENSMUSG00000089847 Gm45799 Dnhd1 ENSMUSG00000109078 Lmo1 Snora3 Dennd2b Ampd3 B430319F04Rik Irag1 Galnt18 ENSMUSG00000085049 Tead1 ENSMUSG00000085945 Rassf10 Plekha7 Nucb2 Itpripl2 Ccp110 Ldaf1 ENSMUSG00000109445
Zkscan2 Mvp Pagr1a Pagr1b Kif22 AI467606 Spn Mylpf Tbc1d10b Zfp768 Zfp764 Zfp689 B130055M24Rik ENSMUSG00000099579 Ctf1 Fbxl19 Prss8 Trim72 ENSMUSG00000087530 ENSMUSG00000108437 Gm44982 Hmx3 Hmx2 Fgfr2 Ctbp2
Dhx32 Fank1 Utf1 Gm16201 Fuom Zfp941 Ifitm1 Irf7 Slc25a22 Cracr2b Cd151 Gm10575 Chid1 Syt8 Tspan32os Gm38321 Gm15580 Cttn Gm14376 ENSMUSG00000108874 ENSMUSG00000109442 LTO1 Bc1 Ccnd1 Tpcn2
Fcor Gm39121 ENSMUSG00000086805 Cers4 Gm7461 Gm6410 Shcbp1 Efnb2 ENSMUSG00000040467 Gm44516 Gm32540 Gm45592 Spaca7b Mcf2l Tdrp Gm16350 Gm37844 BB014433 Gm45274 ENSMUSG00000095766 Nek3 Plat Ap3m2 ENSMUSG00000054822 Sfrp1
Fgfr1 Plpp5 Kcnu1 Ppp2cb Gm29243 ENSMUSG00000109773 Ppp1r3b Gm45469 Mfhas1 Gm16793 5430403N17Rik Dlc1 Mtmr7 Slc7a2 Zfp42 1700061N14Rik Wwc2 Wdr17 Mfap3l ENSMUSG00000109930 Palld Nat2 Gm22018 Lpl Zfp930
Gm10033 Gmip ENSMUSG00000110052 Fkbp8 Gm3336 Mir7240 Ushbp1 Mrpl34 Slc27a1 Fam32a Tmem38a ENSMUSG00000074235 Tmem184c Zfp827 Il15 Rnf150 Gm45449 Mir1668 Adgre5 Misp3 Mir1199 Gm45608 G430095P16Rik Dand5 Best2
Wdr83 Wdr83os N4bp1 ENSMUSG00000098434 Cnep1r1 Sall1 Gm22428 Aktip Mt3 Mt2 Gm45774 Pllp Dok4 Gm31224 Mmp15 Gm45854 Cfap263 Gins3 Ndrg4 Sap18b ENSMUSG00000110661 Slc38a7 ENSMUSG00000081383 Bean1 Gm45892
Tk2 Gm45711 Cmtm1 Cmtm4 Hsf4 Plekhg4 Kctd19 Lrrc36 Tppp3 ENSMUSG00000110608 Enkd1 4933405L10Rik Nrn1l Cdh3 Cdh1 Nqo1 Marveld3 Zfp612 Fcsk Aars1 ENSMUSG00000076382 Zfp1 Cdyl2 1700030J22Rik ENSMUSG00000087707
ENSMUSG00000077421 ENSMUSG00000110631 Gm37497 Zfpm1 Snai3 Mir7079 Spata2l Gm38092 ENSMUSG00000085030 Fam89a Casp1 Gm6015 Piwil4 Zfp558 Fbxl12os Gm48069 Dnmt1 Icam1 Carm1 ENSMUSG00000111812 Elavl3 Elof1 ENSMUSG00000111856 Jam3 Ntm
Gm38346 Dcps Rpusd4 Sir2l1 Gm35835 ENSMUSG00000111726 4930546K05Rik Thy1 ENSMUSG00000111415 C2cd2l Upk2 Gm47204 Cxcr5 Atp5mg ENSMUSG00000111082 Cd3g Cd3d Scn4b Zpr1 Tmprss5 Dixdc1 Gm32742 Pou2af1 Zc3h12c Dmxl2
Dnaja4 Pstpip1 Edc3 Arid3b Ubl7 Stra6 Cd276 Rec114 Bbs4 Uaca Gm5122 ENSMUSG00000111033 Anp32a Cln6 ENSMUSG00000095892 Rasl12 Oaz2 Zfp609 BC050972 M5C1000I18Rik C2cd4b Aqp9 Myzap ENSMUSG00000096559 Pigb
Pigbos1 Gm27186 Myo5c Leo1 Sack1b Gsta4 Dppa5a Cd109 Myo6 Elovl4 ENSMUSG00000094179 ENSMUSG00000094263 9430037G07Rik Gm47410 Tbc1d2b Plscr4 Paqr9 Trpc1 Pls1 ENSMUSG00000101615 Nmnat3 E330023G01Rik Gm29388 Trf ENSMUSG00000085168
Tmem108 Uba5 Acad11 Ackr4 Alas1 Gm33564 Mapkapk3 Zmynd10 Gm9917 Hyal3 Naa80 Rbm5 Traip 4921523L03Rik Amt Gm37401 Qars1 Mir425 Arih2 Plxnb1 Nme6 ENSMUSG00000070282 Myl3 Crtap Glb1
Tmppe Osbpl10 Gm33460 Ctdspl Gm2415 Gm16295 Acaa1b ENSMUSG00000088713 Acaa1a Slc25a38 Myrip Gm15566 Mir7090 Cck Gm47128 Zfp105 Tmem158 Lars2 ENSMUSG00000110834 Usp27x Gm14379 Gpkow Otud5 Slc35a2 Ftsj1
Xk Gm14493 Bcor AA414768 5730405O15Rik Cask Jade3 Elk1 Zfp300 Dock11 Septin6 Mcts1 Gria3 Stag2 Ocrl Zdhhc9 Slc25a14 Gpc4 ENSMUSG00000087365 Zfp449 Slc9a6 Ids Arhgap4 Renbp Fam50a
Dkc1 Dxz4 Prkx Tab3 Pola1 Amer1 Las1l Pja1 Nalf2 Snx12 Il2rg ENSMUSG00000092463 Zmym3 Nono Taf1 Pin4 Cdx4 Jpx ENSMUSG00000099189 Rlim Uprt Zdhhc15 Pbdc1 Magt1 Sh3bgrl
Chm Zmat1 Gprasp2 Bhlhb9 Morf4l2 Slc25a53 Fam199x Nxt2 Tmem164 Huwe1 Rragb Ubqln2 Acot9 Prdx4 Bclaf3 Sh3kbp1 Ctps2 Siah1b Ofd1 Trappc2 Rab9 Tmsb4x Hccs Gm15246
